Organism: Homo sapiens
Source: miEAA, miRPathDB GO Biological process mature

microRNAs (3):
- hsa-miR-27a-3p
- hsa-miR-302b-5p
- hsa-miR-302d-5p

microRNA set: negative regulation of glucocorticoid receptor signaling pathway
